TG(20:3(5Z,8Z,11Z)/22:2(13Z,16Z)/22:1(13Z))
Homo sapiens, Harmonizome dataset HMDB Metabolites of Enzymes

Link: http://www.hmdb.ca/metabolites/HMDB51230
Set type: metabolite
Association: protein-metabolite associations by manual literature curation
Measurement: association by literature curation

Genes (34):
- PLB1 (phospholipase B1)
- LIPG (lipase G, endothelial type)
- LIPE (lipase E, hormone sensitive type)
- CPT1A (carnitine palmitoyltransferase 1A)
- MOGAT2 (monoacylglycerol O-acyltransferase 2)
- APOB (apolipoprotein B)
- DGAT2 (diacylglycerol O-acyltransferase 2)
- MOGAT3 (monoacylglycerol O-acyltransferase 3)
- PNLIP (pancreatic lipase)
- CEL (carboxyl ester lipase)
- PNPLA3 (patatin like domain 3, 1-acylglycerol-3-phosphate O-acyltransferase)
- CES1 (carboxylesterase 1)
- CPT1B (carnitine palmitoyltransferase 1B)
- LPL (lipoprotein lipase)
- PNLIPRP1 (pancreatic lipase related protein 1)
- CD36 (CD36 molecule (CD36 blood group))
- DGAT1 (diacylglycerol O-acyltransferase 1)
- CPT2 (carnitine palmitoyltransferase 2)
- PNLIPRP2 (pancreatic lipase related protein 2 (gene/pseudogene))
- CETP (cholesteryl ester transfer protein)
- APOA1 (apolipoprotein A1)
- P4HB (prolyl 4-hydroxylase subunit beta)
- MGLL (monoglyceride lipase)
- APOA5 (apolipoprotein A5)
- APOC3 (apolipoprotein C3)
- PNPLA4 (patatin like domain 4, phospholipase and triacylglycerol lipase)
- LIPF (lipase F, gastric type)
- MOGAT1 (monoacylglycerol O-acyltransferase 1)
- APOE (apolipoprotein E)
- LIPC (lipase C, hepatic type)
- APOA4 (apolipoprotein A4)
- SLC27A1 (solute carrier family 27 member 1)
- LIPA (lipase A, lysosomal acid type)
- MTTP (microsomal triglyceride transfer protein)
